enhanced exercise endurance
Mus musculus, Mouse Genome Informatics, Mammalian Phenotype annotations of single-gene genotypes

improved performance during controlled physical activity

Identifier: MP:0012107
Synonyms: prolonged exercise endurance
Parent terms: is a abnormal exercise endurance
Child terms with annotated genes: increased aerobic running capacity (6)

Genes whose perturbation gives this phenotype (9):
- Adrb2 (adrenergic receptor, beta 2): Adrb2<tm1Bkk>/Adrb2<tm1Bkk> PMID:10358008
- Lmna (lamin A): Lmna<tm1.1Vde>/Lmna<tm1.1Vde> PMID:22331516
- Mir92b (microRNA 92b): Mir92b<em22Gpt>/Mir92b<em22Gpt> PMID:37985354
- Mlxip (MLX interacting protein): Mlxip<tm1.2Lchan>/Mlxip<tm1.2Lchan> PMID:25145386
- Mrln (myoregulin): Mrln<em1Eno>/Mrln<em1Eno> PMID:25640239
- Myoz1 (myozenin 1): Myoz1<tm1Eno>/Myoz1<tm1Eno> PMID:18846255
- Robo4 (roundabout guidance receptor 4): Robo4<tm1Kzh>/Robo4<tm1Kzh> PMID:30825241
- Selenon (selenoprotein N): Selenon<tm1Begg>/Selenon<tm1Begg> PMID:23325319
- Smtnl1 (smoothelin-like 1): Smtnl1<tm1Tajh>/Smtnl1<tm1Tajh> PMID:18310078

Further genes annotated to more specific terms (6):
Hba-a1 Hbb-b1 Slc25a25 Cd163 Calm1 Actn3
